Organism: Macaca mulatta
Source: Gene Ontology annotations
Aspect: cellular component
Evidence codes: IBA biological aspect of ancestor; IEA electronic annotation

Genes annotated directly (3):
- CTNNB1 (catenin beta 1): part of, IEA
- JUP (junction plakoglobin): part of, IEA
- TCF7L2 (transcription factor 7 like 2): part of, IBA

Further genes annotated to more specific terms (1):
TCF4

GO term: catenin-TCF7L2 complex
A protein complex that contains a catenin and TCF7L2 (TCF4), binds to the TCF DNA motif within a promoter element, and is involved in the regulation of WNT target gene transcription.
Identifier: GO:0071664
Synonyms: catenin-TCF4 complex
Parent terms: is a nuclear protein-containing complex
Child terms with annotated genes: beta-catenin-TCF7L2 complex (3); gamma-catenin-TCF7L2 complex (1)
